Organism: Drosophila melanogaster
Source: Gene Ontology annotations
Aspect: biological process
Evidence codes: IBA biological aspect of ancestor

Genes annotated directly (1):
- CG6454 (uncharacterized protein): involved in, IBA

Further genes annotated to more specific terms (53):
blp, CG11779, CG12379, CG13426, CG1409, CG1724, CG32267, CG32727, CG34200, CG4520, CG6878, CG7382, CG7394, CG8206, CG8531, CG8860, Hsc70-5, mge, Pex1, Pex10, Pex12, Pex13, Pex14, Pex2, Pex5,
Pex6, Pex7, Roe1, Sec61alpha, Sec61beta, Sec61gamma, Sec63, Sec71, Sil1, Srp14, Srp54k, Tim17a1, Tim17a2, Tim17b, Tim17b1, Tim17b2, Tim23, Tom20, Tom40, Tom7, Tom70, tomboy20, tomboy40, TRAM, Trp1,
ttm2, ttm3, ttm50

GO term: intracellular protein transmembrane transport
The directed movement of proteins in a cell, from one side of a membrane to another by means of some agent such as a transporter or pore.
Identifier: GO:0065002
Synonyms: intracellular membrane translocation of a protein; intracellular protein membrane transport; intracellular protein transport across a membrane
Parent terms: is a intracellular protein transport; is a protein transmembrane transport
Child terms with annotated genes: SRP-dependent cotranslational protein targeting to membrane, translocation (8); protein import into peroxisome matrix, translocation (3); post-translational protein targeting to membrane, translocation (8); protein transmembrane import into intracellular organelle (41)
